# tRNA import into mitochondrion

Organism: Saccharomyces cerevisiae S288C
Source: Gene Ontology annotations
Aspect: biological process
Evidence codes: IBA biological aspect of ancestor; IMP mutant phenotype

The process in which a tRNA is transported from the cytosol into the mitochondrial matrix.

Genes annotated directly (1):
- TOM20 (TOM complex receptor protein TOM20): involved in, IMP PMID:7837265; IBA

Identifier: GO:0016031
Synonyms: cytoplasmic tRNA import into mitochondria; cytoplasmic tRNA transport into mitochondrion; cytoplasmic tRNA, mitochondrial import
Parent terms: is a RNA import into mitochondrion; is a tRNA transport
